Relations of Homo sapiens KAT14 in MSigDB transcription factor motif sets, through Pathway Commons

KAT14 has its expression controlled by ARNT; FOXO4; LEF1; MYC; SREBF1; SRY; TEAD1.